Transcription factor: ZNF335 (zinc finger protein 335)
Species: Homo sapiens
Database: ChEA3 tissue library, prostate
Content: genes co-expressed with the factor in samples of this tissue

Co-expressed genes (300):
UCKL1, TJAP1, CLASRP, RANBP3, TYK2, KMT2B, LZTR1, CIZ1, FZR1, SYMPK, DHX34, MED12, ARHGEF1, PPP1R12C, HGS, TOP3B, ABL1, PRKD2, GIGYF1, CNOT3, ARFGAP1, TAF1C, PTOV1, PLCG1, ZMIZ2,
TMEM94, UPF1, RTEL1-TNFRSF6B, PTPN23, MED24, PPP6R2, ZNF76, INPP5E, MYO9B, STRN4, DCTN1, GGA3, DOCK6, TLE5, CIC, RNF31, LMF2, PDLIM7, CASKIN2, MED25, RECQL5, GAK, USP20, DPH7, RTEL1,
ASXL1, IRF3, SLC35H1, AKAP17A, CC2D1A, SNAPC4, CXXC1, EML3, SEPTIN9, TSC2, TAFAZZIN, CAMTA2, TLN1, AKAP8L, MAPK8IP3, XAB2, REXO1, LDB1, MED15, RAPGEF1, ABR, EDC4, LRP5, PIEZO1, TBC1D17,
SBF1, MINK1, ADCY3, PCIF1, PLXNB2, MUS81, FHIP2B, INPPL1, PPP2R3B, OGFR, PFKL, RHBDF1, TEPSIN, TRIP10, PPP6R1, RFNG, RHOT2, AXIN1, INTS1, RAB11B, RPTOR, TUBGCP6, FBRS, ZDHHC1, FHOD1,
PPP1R26, SIN3B, VASP, HIP1R, VPS9D1, DNM2, ULK1, SGSH, PACS2, HDAC7, PGS1, FLYWCH1, ZDHHC8, ACBD4, NPEPL1, PNKP, DLGAP4, CUL9, SETD1A, E4F1, CSNK1E, MARK4, MBD6, FOXP4, CDAN1,
TMEM259, LEMD2, PRR12, MYO18A, PCNX3, NBEAL2, KLC2, AP5Z1, INF2, CEP170B, CCDC61, TRIM8, CCDC9, CENPT, LRSAM1, CPSF1, NPLOC4, TBC1D10A, SUPT5H, EPS8L2, MAP3K11, ANKS1A, FBRSL1, ZMYM3, ATXN2L,
ENTPD6, POFUT2, SGSM2, YJU2B, ANXA11, ACIN1, NCOR2, PRX, SRC, CEP164, PLXNA3, SCAF1, CSNK1D, HDAC5, DRC4, MAU2, NISCH, DBNL, ATP13A1, ZNF316, SLC26A11, MTA1, ULK3, TCIRG1, HDAC10,
LAMA5, ZNF444, ARHGAP33, CHKB, ZNF512B, COL18A1, SUN2, VAC14, PPIL2, SAMD4B, CAMSAP3, RABL6, EVPL, NXF1, UNK, KDM5C, NECTIN2, CAPN15, RAVER1, SIPA1, SPTAN1, SGSM3, TESK1, MFGE8, ANAPC2,
TSNARE1, SEMA4C, TNRC18, SORBS3, RARA, TBC1D10B, ABCC10, TPCN1, TUBGCP2, ARHGAP27, TM9SF4, NDOR1, SBNO2, EXOC7, ITPR3, PACS1, PCED1A, ZC3H3, ZYX, PILRB, STX4, PIP5K1C, TCEA2, BRD9, GRK2,
LRCH4, GLI4, GMEB2, DCAF15, CABIN1, PLXNB1, FLNA, RHBDF2, FAAP100, FAM193B, LIME1, SHB, MAN2C1, ENGASE, GSK3A, SKIC2, SH2B1, BICRA, DIDO1, MYH9, CTBP1, DMPK, BCL9L, PHRF1, ZC3H7B,
MAP3K3, SMPD4, EGLN2, SYNGAP1, CYTH2, CRAMP1, CCDC97, PLXNB3, CMTR1, PI4KAP2, CTDP1, GRAMD1A, ARAP1, PLD2, ZNF574, DAPK3, SNRNP70, ANO8, ATG4B, DTX3, SHANK3, TTYH3, BCAR1, KLC4, DHX38,
NIBAN2, ZNF282, TBC1D9B, EPN1, MAP3K10, ATF6B, POLM, LENG8, SH3GLB2, KMT5C, RUSC2, FBXL19, STARD3, WHRN, STXBP2, KCND1, AP1G2, CALCOCO1, IDUA, EHMT2, PHF2, IFT140, ELL, PKD1P6, MAFK
